Organism: Drosophila melanogaster
Source: Gene Ontology annotations
Aspect: biological process
Evidence codes: IMP mutant phenotype

Genes annotated directly (1):
- tnc (tenectin): involved in, IMP PMID:22876194

Further genes annotated to more specific terms (14):
raw Sec24CD garz knk rib nrv2 deltaCOP EcR dpp gammaCOP Fas2 kkv Atpalpha rtv

GO term: regulation of tube diameter
Any process that modulates the diameter of a tube.
Identifier: GO:0035296
Parent terms: is a regulation of tube size
Child terms with annotated genes: regulation of tube diameter, open tracheal system (11); regulation of Malpighian tubule diameter (3)
